MP_ABNORMAL_AUCHENE_HAIR_MORPHOLOGY
Mus musculus, MSigDB 2026.2.Mm, Mammalian Phenotype Ontology

any structural anomaly of truncal hairs having a single constriction and bend about midway along the hair shaft, and contain two or more air cells in the medulla

Exact source: MP:0000405

Members (13):
- Ahr (aryl-hydrocarbon receptor)
- Cdkn1a (cyclin dependent kinase inhibitor 1A)
- Cux1 (cut-like homeobox 1)
- Edar (ectodysplasin-A receptor)
- Ets2 (Ets proto-oncogene 2, transcription factor)
- Fgf20 (fibroblast growth factor 20)
- Fgf5 (fibroblast growth factor 5)
- Nsdhl (NAD(P) dependent steroid dehydrogenase-like)
- Ovol1 (ovo like zinc finger 1)
- Pkp3 (plakophilin 3)
- Runx3 (runt related transcription factor 3)
- Sox18 (SRY (sex determining region Y)-box 18)
- Sox2 (SRY (sex determining region Y)-box 2)
